Organism: Rattus norvegicus
Source: miEAA, NPInter mature

microRNAs (1):
- rno-miR-344b-1-3p

microRNA set: TLR2
